Organism: Mus musculus
Source: miEAA, GO Annotations indirect mature

microRNAs (31):
mmu-miR-10a-5p mmu-miR-10b-5p mmu-miR-1194 mmu-miR-1195 mmu-miR-1199-5p mmu-miR-124-3p mmu-miR-125a-5p mmu-miR-125b-5p mmu-miR-17-5p mmu-miR-181a-5p mmu-miR-1928 mmu-miR-221-3p mmu-miR-222-3p mmu-miR-290a-5p mmu-miR-292a-5p mmu-miR-301b-3p mmu-miR-3089-5p mmu-miR-30e-5p mmu-miR-339-5p mmu-miR-34a-5p mmu-miR-363-5p mmu-miR-376c-3p mmu-miR-381-3p mmu-miR-5135 mmu-miR-539-3p
mmu-miR-574-5p mmu-miR-665-3p mmu-miR-673-3p mmu-miR-706 mmu-miR-804 mmu-miR-876-5p

microRNA set: PTW/PP1 phosphatase complex (GO:0072357)
